Organism: Danio rerio
Source: Alliance of Genome Resources curated wild-type expression (part 1 of 4)
Aspect: zebrafish anatomy

Genes expressed here (1929):
- gig2l: (Adult, RT-PCR) PMID:23593256
- slc4a2b: (Adult, RT-PCR) PMID:21123736
- pgrmc2: (Adult, RT-PCR) PMID:31301284
- isca1: (Adult, RT-PCR) PMID:27614751
- aldh1a2: (Larval:Day 5, immunohistochemistry) PMID:31735076; (Hatching:Long-pec, western) PMID:28341635
- gig2e: (Adult, RT-PCR) PMID:23593256
- adamts6: (Adult, RT-PCR) PMID:25879701
- nlgn1: (Adult, RT-PCR) PMID:20034102
- ppp3r1a: (Adult, RT-PCR) PMID:36553541
- myl13: (Hatching:Long-pec, RNA in situ) PMID:18343897
- wnt5b: (Hatching:Long-pec, RNA in situ)
- mir200b: (Adult, RNA-seq) PMID:35020925
- notch2: (Adult, RT-PCR) PMID:17828398
- mir16c: (Adult, RNA-seq) PMID:35020925
- atg5: (Adult, RT-PCR) PMID:32520982
- cdkn1a: (Adult, RT-PCR) PMID:32372324; (Adult, RNA in situ) PMID:40603434
- s1pr2: (Adult, RT-PCR) PMID:23229546
- cxcr1: (Adult, RT-PCR) PMID:19941893
- cpt1ab: (Larval:Day 5, RNA in situ) PMID:41307307; (Larval:Protruding-mouth, RNA in situ) PMID:41307307; 2 more
- per2: (Larval:Day 5, RT-PCR) PMID:25544291
- gpr22a: (Pharyngula:High-pec, RNA in situ); (Hatching:Long-pec, RNA in situ)
- ndufb4: (Pharyngula:High-pec, RNA in situ); (Hatching:Long-pec, RNA in situ)
- s100z: (Adult, RT-PCR) PMID:18275604
- icam3: (Hatching:Long-pec, RNA in situ) PMID:29777134; (Larval:Protruding-mouth, RNA in situ) PMID:29777134
- dre-mir-31: (Adult, RNA-seq) PMID:35020925
- gnaq: (Adult, RT-PCR) PMID:36437928
- kcnma1a: (Larval:Protruding-mouth, RT-PCR) PMID:33629867
- fanci: (Hatching:Long-pec, RNA in situ) PMID:19101574
- adgrb2: (Adult, RT-PCR) PMID:25715737
- pdhx: (Adult, RT-PCR) PMID:41768586
- nme2b.1: (Larval:Protruding-mouth, western) PMID:19805292
- apobec2a (apolipoprotein B mRNA editing enzyme catalytic subunit 2a): (Pharyngula:High-pec, RNA in situ); (Hatching:Long-pec, RNA in situ)
- tmem38b: (Adult, RT-PCR) PMID:36755921
- ugt5e1: (Adult, RT-PCR) PMID:24728488
- dicer1: (Adult, RT-PCR) PMID:26124959
- xirp1: (Adult, western) PMID:18682726; (Pharyngula:High-pec, RNA in situ); 3 more
- mpst: (Larval:Protruding-mouth, RNA in situ) PMID:32079278; (Hatching:Long-pec, RNA in situ) PMID:32079278
- alpl: (Adult, RT-PCR) PMID:32770041; (Hatching:Long-pec, RNA in situ) PMID:32770041
- calcr: (Adult, RT-PCR) PMID:21542008
- ftr36: (Adult, RT-PCR) PMID:30366094
- kdm6bb: (Larval:Protruding-mouth, RT-PCR) PMID:28372944; (Hatching:Long-pec, RNA in situ) PMID:28372944
- bmp3: (Hatching:Long-pec, RNA in situ) PMID:22876193; (Larval:Protruding-mouth, RNA in situ) PMID:22876193; 2 more
- eif3hb: (Adult, RT-PCR) PMID:20503360
- entpd2a.1: (Adult, RT-PCR) PMID:19922813
- galr2b: (Adult, RT-PCR) PMID:35293264
- hif1al2: (Adult, RT-PCR) PMID:24613281
- ghrl: (Adult, RT-PCR) PMID:20138234; (Adult, RT-PCR) PMID:19027742
- gjd6: (Hatching:Long-pec, RNA in situ) PMID:18337497
- cox5bb: (Adult, RT-PCR) PMID:20233836
- adgrd2: (Adult, RT-PCR) PMID:25715737
- smim20: (Adult, RT-PCR) PMID:32208925
- adcyap1b: (Adult, RT-PCR) PMID:29535004
- entpd5a: (Adult, RNA-seq) PMID:31509740; (Adult, RT-PCR) PMID:19922813
- hif1aa: (Adult, RT-PCR) PMID:24613281
- slc46a1: (Juvenile:Days 30-44, RT-PCR) PMID:38324257
- opn5 (opsin 5): (Adult, expression assay) PMID:26450929
- gaa: (Adult, RT-PCR) PMID:28045567
- canx: (Adult, RT-PCR) PMID:23873374
- gdf11: (Larval:Protruding-mouth, RNA in situ) PMID:18367159
- gja9b: (Adult, RT-PCR) PMID:18649188
- mir16a: (Adult, RNA-seq) PMID:35020925
- epas1a: (Adult, RT-PCR) PMID:24613281
- adamts15a: (Adult, RT-PCR) PMID:25879701
- trim25: (Adult, RT-PCR) PMID:42103230
- kazald3: (Adult, RNA-seq) PMID:41782814
- dio3a (iodothyronine deiodinase 3a): (Adult, RT-PCR) PMID:27580812
- dre-mir-182: (Adult, RNA-seq) PMID:35020925
- tncb: (Adult, RT-PCR) PMID:33383974
- slc2a1a: (Adult, RT-PCR) PMID:19458281
- slc6a4a: (Adult, RT-PCR) PMID:38416162
- col1a1a: (Adult, RT-PCR) PMID:30252882; (Adult, RT-PCR) PMID:24577447; 1 more
- pcmtl: (Adult, RT-PCR) PMID:33552132
- tmtops2b: (Adult, expression assay) PMID:26450929
- mir20b: (Adult, RNA-seq) PMID:35020925
- slc22a2: (Adult, RT-PCR) PMID:27519738
- rigi: (Adult, RT-PCR) PMID:25265425
- col4a5: (Adult, RT-PCR) PMID:33383974
- cyp3c2: (Adult, RT-PCR) PMID:25073111
- gig2q: (Adult, RT-PCR) PMID:23593256
- lamp2: (Larval:Day 4, expression assay) PMID:25583992; (Adult, expression assay) PMID:25583992
- map1lc3b: (Adult, RT-PCR) PMID:29331499; (Adult, western) PMID:22290406
- pikfyve: (Adult, RT-PCR) PMID:18558518
- tet3: (Adult, RT-PCR) PMID:24396069
- trpv6: (Adult, RT-PCR) PMID:15947067
- ddit3: (Adult, RT-PCR) PMID:40603434
- mir214a: (Adult, RNA-seq) PMID:35020925
- il6: (Adult, RT-PCR) PMID:40603434; (Adult, RT-PCR) PMID:32372324
- slc4a4a: (Adult, RT-PCR) PMID:19625604
- insl3: (Adult, RT-PCR) PMID:20015397
- dab1b: (Adult, RT-PCR) PMID:19931637
- hsd11b2: (Hatching:Long-pec, RNA in situ); (Adult, RT-PCR) PMID:23042946; 1 more
- mir187: (Adult, RNA-seq) PMID:35020925
- acta1a: (Pharyngula:High-pec, RT-PCR) PMID:29420541; (Pharyngula:High-pec, RNA in situ); 17 more
- pygma: (Adult, RT-PCR) PMID:20138234
- trnt1: (Hatching:Long-pec, RNA in situ) PMID:26494905; (Larval:Protruding-mouth, RNA in situ) PMID:26494905
- tlr4ba: (Adult, RT-PCR) PMID:14687933
- rdh12: (Adult, RT-PCR) PMID:16938888
- cd9a: (Hatching:Long-pec, RNA in situ); (Pharyngula:High-pec, RNA in situ)
- cela1.3: (Hatching:Long-pec, RNA in situ)
- atic: (Adult, RT-PCR) PMID:25714999
- cahz: (Adult, RT-PCR) PMID:18322140
- ugt5f1: (Adult, RT-PCR) PMID:24728488
- uqcrq: (Adult, RT-PCR) PMID:41768586
- ptpn21: (Pharyngula:High-pec, RNA in situ) PMID:17893246; (Hatching:Long-pec, RNA in situ) PMID:17893246
- brd2b: (Hatching:Pec-fin, RNA in situ) PMID:18402692; (Pharyngula:High-pec, RNA in situ) PMID:18402692
- esco2: (Larval:Day 4, RNA in situ) PMID:21637801
- cxcl11.4: (Adult, RT-PCR) PMID:18778789
- rbfox3a: (Hatching:Long-pec, RT-PCR) PMID:26116573
- folr: (Juvenile:Days 30-44, RT-PCR) PMID:38324257; (Hatching:Long-pec, RNA in situ) PMID:28826993
- epgn: (Larval:Protruding-mouth, RT-PCR) PMID:27846271
- tulp3: (Adult, RT-PCR) PMID:35397207
- idh3a: (Pharyngula:High-pec, RNA in situ); (Hatching:Long-pec, RNA in situ)
- myh7ba: (Adult, expression assay) PMID:25583992
- lmna: (Adult, expression assay) PMID:25583992; (Hatching:Long-pec, RNA in situ) PMID:19800866; 3 more
- her11: (Adult, RT-PCR) PMID:22808219
- cyp3c1: (Adult, RT-PCR) PMID:25073111; (Adult, RT-PCR) PMID:16414346
- gig2n: (Adult, RT-PCR) PMID:23593256
- vps50: (Larval:Protruding-mouth, RNA in situ) PMID:30828385; (Hatching:Long-pec, RNA in situ) PMID:30828385
- cyp1c1: (Adult, RT-PCR) PMID:17445853
- opn7d: (Adult, expression assay) PMID:26450929
- dre-mir-107: (Adult, RNA-seq) PMID:35020925
- cox5ab: (Adult, RT-PCR) PMID:20233836
- gig2j: (Adult, RT-PCR) PMID:23593256
- dsc2l: (Larval:Day 4, expression assay) PMID:25583992; (Adult, expression assay) PMID:25583992; 1 more
- mstnb: (Adult, RT-PCR) PMID:17289047; (Adult, RNA in situ) PMID:29196619
- grik2: (Adult, RT-PCR) PMID:36011351
- ddx3xa: (Larval:Protruding-mouth, RNA in situ) PMID:41393511
- icn: (Adult, RT-PCR) PMID:18275604; (Hatching:Long-pec, RNA-seq) PMID:41650465
- mtf1: (Adult, RT-PCR) PMID:24751692
- gig2o: (Adult, RT-PCR) PMID:23593256
- casq1b: (Adult, RT-PCR) PMID:32372920
- bmp10: (Adult, RT-PCR) PMID:31828546
- tert: (Juvenile:Days 45-89, RT-PCR) PMID:21347393; (Adult, RT-PCR) PMID:21347393; 1 more
- cmah: (Adult, RT-PCR) PMID:30405127
- dspa: (Larval:Day 4, RNA in situ) PMID:29522173; (Hatching:Long-pec, RNA in situ) PMID:29522173; 1 more
- pln2: (Larval:Days 7-13, RT-PCR) PMID:36273660
- kcnk10a: (Larval:Protruding-mouth, RNA in situ) PMID:21963410
- bicd2b: (Hatching:Long-pec, RNA in situ) PMID:36068540; (Adult, RT-PCR) PMID:36068540
- bzw1b: (Adult, RT-PCR) PMID:26227973
- hspb6: (Adult, RT-PCR) PMID:33032360
- dyrk1aa: (Larval:Protruding-mouth, RNA in situ) PMID:31043432; (Hatching:Long-pec, RNA in situ) PMID:31043432
- zmat2: (Hatching:Long-pec, immunohistochemistry) PMID:32247068
- sphk2: (Adult, RT-PCR) PMID:23229546
- emilin1b: (Hatching:Long-pec, RNA in situ) PMID:18095348
- hsd17b2: (Adult, RT-PCR) PMID:17085046
- hhex (hematopoietically expressed homeobox): (Hatching:Long-pec, RNA in situ) PMID:40279337; (Hatching:Long-pec, RNA in situ) PMID:19011686
- nr3c2: (Adult, RT-PCR) PMID:21887296
- actn4: (Hatching:Long-pec, RNA in situ) PMID:22253474
- hsd17b3: (Adult, RT-PCR) PMID:16216911
- eed: (Larval:Protruding-mouth, RT-PCR) PMID:24441423; (Adult, RT-PCR) PMID:34831364
- alcama: (Hatching:Long-pec, RNA in situ); (Hatching:Long-pec, immunohistochemistry) PMID:21073867; 2 more
- tet2: (Adult, RT-PCR) PMID:24396069
- dre-let-7i: (Adult, RNA-seq) PMID:35020925
- gig2a: (Adult, RT-PCR) PMID:23593256
- taf5: (Larval:Protruding-mouth, RNA in situ) PMID:37746814; (Larval:Day 4, RNA in situ) PMID:37746814; 1 more
- dcc: (Adult, RT-PCR) PMID:12351191
- cyp27b1: (Adult, RT-PCR) PMID:25290078
- ace: (Adult, RT-PCR) PMID:38891786; (Adult, RT-PCR) PMID:34880395
- gnb5b: (Hatching:Long-pec, RNA in situ); (Pharyngula:High-pec, RNA in situ)
- pkd2: (Larval:Day 4, RT-PCR) PMID:34923164; (Adult, RNA in situ) PMID:16943304; 1 more
- igfbp6a: (Adult, RT-PCR) PMID:19279291
- mep1ba: (Adult, RT-PCR) PMID:17516848
- mir223: (Adult, RT-PCR) PMID:25869932; (Adult, RNA-seq) PMID:35020925
- mir18c: (Adult, RNA-seq) PMID:35020925
- rbfox1: (Larval:Day 4, RNA in situ) PMID:38374212; (Larval:Day 5, RNA in situ) PMID:38374212; 5 more
- tlr3: (Adult, RT-PCR) PMID:14687933; (Adult, RT-PCR) PMID:15829296
- shox: (Larval:Protruding-mouth, RNA in situ) PMID:21731768; (Adult, RT-PCR) PMID:25483930
- gart: (Adult, RT-PCR) PMID:25714999
- aldoaa: (Pharyngula:High-pec, RNA in situ); (Hatching:Long-pec, RNA in situ)
- mir27b: (Larval:Protruding-mouth, RNA in situ) PMID:27471470; (Adult, RNA-seq) PMID:35020925; 1 more
- pycard: (Adult, RT-PCR) PMID:39916610; (Adult, RT-PCR) PMID:30150286; 1 more
- st8sia6: (Adult, RT-PCR) PMID:30405127
- nipsnap2: (Adult, western) PMID:30982665
- esama: (Hatching:Long-pec, RNA in situ); (Pharyngula:High-pec, RNA in situ)
- ubiad1: (Hatching:Long-pec, RNA in situ) PMID:23374346
- cldn11a: (Adult, RT-PCR) PMID:23726886
- cbx7a: (Adult, RT-PCR) PMID:32230868
- mt-atp8: (Pharyngula:High-pec, RNA in situ); (Hatching:Long-pec, RNA in situ)
- mir200c: (Adult, RNA-seq) PMID:35020925
- mir2187: (Adult, RNA-seq) PMID:35020925
- kcnq2b: (Adult, RT-PCR) PMID:24555524
- kcnq4: (Adult, RT-PCR) PMID:24555524
- si:dkey-239d21.1: (Hatching:Long-pec, RNA in situ); (Pharyngula:High-pec, RNA in situ)
- vmn2r1: (Larval:Protruding-mouth, RT-PCR) PMID:23283723; (Adult, RT-PCR) PMID:23283723
- her8.2: (Adult, RT-PCR) PMID:22808219
- rhoua (ras homolog family member Ua): (Hatching:Long-pec, RNA in situ) PMID:24607366; (Larval:Protruding-mouth, RNA in situ) PMID:24607366
- grna: (Adult, RT-PCR) PMID:16277664; (Adult, RT-PCR) PMID:16869712
- mt2: (Adult, RT-PCR) PMID:17828398; (Adult, RT-PCR) PMID:26571427
- etv7: (Adult, RT-PCR) PMID:24357328
- mbnl2: (Adult, RT-PCR) PMID:18606240
- adgrg1: (Adult, RT-PCR) PMID:25715737
- fgf13a: (Larval:Protruding-mouth, RT-PCR) PMID:27593944; (Larval:Protruding-mouth, RNA in situ) PMID:27593944; 1 more
- s1pr4: (Adult, RT-PCR) PMID:23229546
- exorh: (Adult, expression assay) PMID:26450929
- slc2a15b: (Adult, RT-PCR) PMID:19458281
- ogg1: (Hatching:Pec-fin, RNA in situ) PMID:23892003
- mb: (Larval:Day 4, RNA in situ) PMID:19378255; (Adult, western) PMID:18537818; 2 more
- ndufs3: (Adult, RT-PCR) PMID:41768586
- hoxb5a: (Larval:Protruding-mouth, RNA in situ) PMID:18832391; (Larval:Protruding-mouth, RT-PCR) PMID:18230668
- rca2.1: (Adult, RT-PCR) PMID:22252228; (Adult, RT-PCR) PMID:25452563
- tpm4a: (Larval:Day 5, RNA in situ); (Adult, RT-PCR) PMID:27998020; 7 more
- dre-mir-301a-1: (Adult, RNA-seq) PMID:35020925
- ndufa2: (Adult, RT-PCR) PMID:41768586
- twist1b (twist family bHLH transcription factor 1b): (Adult, RT-PCR) PMID:20858732; (Larval:Protruding-mouth, RT-PCR) PMID:32070236
- gtf3aa: (Larval:Day 5, RT-PCR) PMID:41783558
- adgre14: (Adult, RT-PCR) PMID:25715737
- znf219: (Adult, RT-PCR) PMID:24155663
- khdrbs1b: (Adult, RT-PCR) PMID:29354154
- fhl1a (four and a half LIM domains 1a): (Pharyngula:High-pec, RNA in situ); (Hatching:Long-pec, RNA in situ); 2 more
- tinf2: (Adult, RT-PCR) PMID:28437249
- adamts3: (Adult, RT-PCR) PMID:25879701
- mycbp2: (Adult, RT-PCR) PMID:20143133
- b2m: (Adult, RT-PCR) PMID:17492136
- celsr1a: (Adult, RT-PCR) PMID:25715737
- st6galnac6: (Adult, RT-PCR) PMID:30405127
- ptger3: (Adult, RT-PCR) PMID:23892039
- oprd1b: (Hatching:Long-pec, RNA in situ) PMID:23226419
- acvr1ba: (Adult, RT-PCR) PMID:29196619
- masp1: (Adult, RT-PCR) PMID:28258200; (Hatching:Long-pec, RT-PCR) PMID:28258200
- slc22a4: (Adult, RT-PCR) PMID:27519738
- pacsin3: (Adult, RT-PCR) PMID:35616009
- egr1: (Larval:Protruding-mouth, RNA in situ) PMID:17715064
- kif5bb: (Adult, RT-PCR) PMID:23684767
- mir22b: (Adult, RNA-seq) PMID:35020925
- mybl2b: (Larval:Protruding-mouth, RT-PCR) PMID:18230668
- uvrag (UV radiation resistance associated gene): (Adult, RT-PCR) PMID:34071043
- pgrmc1: (Adult, RT-PCR) PMID:30319543
- nms: (Adult, RT-PCR) PMID:26415865
- mapk8b: (Larval:Protruding-mouth, RT-PCR) PMID:32421721; (Hatching:Long-pec, RT-PCR) PMID:32421721
- gig2i: (Adult, RT-PCR) PMID:23593256
- enox1: (Larval:Protruding-mouth, immunohistochemistry) PMID:24247717; (Hatching:Long-pec, RNA in situ) PMID:24247717
- bmp16 (bone morphogenetic protein 16): (Hatching:Pec-fin, RNA in situ) PMID:41828338; (Hatching:Long-pec, RNA in situ) PMID:41828338; 6 more
- mgaa: (Hatching:Long-pec, RNA in situ) PMID:20044811
- pde9aa: (Adult, RT-PCR) PMID:32826058
- fermt2: (Hatching:Long-pec, immunohistochemistry) PMID:18174465
- amer2: (Adult, RT-PCR) PMID:31290212
- gjb8 (gap junction protein beta 8): (Juvenile:Days 45-89, RT-PCR) PMID:24811980; (Larval:Protruding-mouth, RNA in situ) PMID:24811980; 2 more
- cbx2: (Adult, RT-PCR) PMID:32230868
- pgam2: (Pharyngula:High-pec, RNA in situ); (Hatching:Long-pec, RNA in situ)
- mecp2: (Adult, RT-PCR)
- nr1i2: (Adult, RT-PCR) PMID:24121122
- opn4b: (Adult, expression assay) PMID:26450929
- grk5l: (Hatching:Long-pec, RNA in situ) PMID:23972986
- dre-mir-99-1 (microRNA 99-1): (Adult, RNA-seq) PMID:35020925
- adgre13 (adhesion G protein-coupled receptor E13): (Adult, RT-PCR) PMID:25715737
- tet1: (Adult, RT-PCR) PMID:24396069
- ptger1b: (Adult, RT-PCR) PMID:22617193
- robo4: (Adult, RT-PCR) PMID:30455415; (Larval:Protruding-mouth, RNA-seq) PMID:38113759
- hamp: (Juvenile:Days 45-89, RT-PCR) PMID:39414074
- adamts17: (Adult, RT-PCR) PMID:25879701
- ppp1r13ba: (Pharyngula:High-pec, RNA in situ); (Hatching:Long-pec, RNA in situ)
- usb1: (Adult, RT-PCR) PMID:26522474
- spast (spastin): (Adult, RT-PCR) PMID:32315314
- lygl1: (Adult, RT-PCR) PMID:36551460
- lypc (ly6 domain containing, pigment cell): (Adult, RT-PCR) PMID:26278158
- mmrn2a: (Hatching:Long-pec, RNA in situ) PMID:18095348
- igfbp7: (Adult, RT-PCR) PMID:19542015
- adgre5b.2: (Adult, RT-PCR) PMID:25715737
- cyp26c1: (Adult, RT-PCR) PMID:16455818
- lepr: (Adult, RT-PCR) PMID:19941865
- gja9a: (Adult, RT-PCR) PMID:18649188
- hspa5: (Adult, RT-PCR) PMID:27440423; (Adult, western) PMID:27642634
- adra2b: (Adult, RT-PCR) PMID:16000146
- tesmin (testis expressed metallothionein like protein): (Adult, RT-PCR) PMID:35293264
- slc25a14: (Adult, RT-PCR) PMID:21464954
- adgrf7: (Adult, RT-PCR) PMID:25715737
- mettl3: (Adult, RT-PCR) PMID:29196300
- syne2b: (Adult, expression assay) PMID:25583992
- cldni: (Adult, RT-PCR) PMID:23726886; (Adult, RT-PCR) PMID:20553723
- atp6v0ca: (Adult, RT-PCR) PMID:23375000
- mir429b: (Adult, RNA-seq) PMID:35020925
- erbb4a: (Larval:Protruding-mouth, RT-PCR) PMID:27846271
- agtr1a: (Adult, RT-PCR) PMID:34880395
- naa80: (Adult, RT-PCR) PMID:39384430
- baxb: (Adult, RT-PCR) PMID:16888646
- actn2b: (Adult, expression assay) PMID:25583992; (Larval:Day 4, RNA in situ) PMID:19842183; 6 more
- adra2db: (Adult, RT-PCR) PMID:16000146
- tnni1b: (Hatching:Long-pec, RT-PCR) PMID:30044923; (Larval:Day 5, RNA in situ); 6 more
- ndufa7: (Hatching:Long-pec, RNA in situ) PMID:32989924
- impdh2: (Adult, RT-PCR) PMID:25714999
- wwox: (Hatching:Long-pec, RNA in situ) PMID:25649963
- pdlim3a (PDZ and LIM domain 3a): (Adult, expression assay) PMID:25583992
- sb:cb62: (Hatching:Long-pec, RNA in situ); (Pharyngula:High-pec, RNA in situ)
- scn1lab: (Larval:Day 5, RNA in situ) PMID:24002024
- slc16a3b: (Adult, RT-PCR) PMID:19709642
- slc2a11l: (Adult, RT-PCR) PMID:19458281
- wrap73: (Adult, RT-PCR) PMID:33693649
- adamts9: (Adult, RNA in situ) PMID:25879701
- ftr83: (Adult, RT-PCR) PMID:28461211
- vip: (Adult, RT-PCR) PMID:18757498
- dlg1a: (Adult, RT-PCR) PMID:33032360
- pgp: (Adult, RT-PCR) PMID:33836087
- slc1a3a: (Adult, RT-PCR) PMID:36553541
- xirp2a: (Adult, western) PMID:18682726
- atf4a: (Adult, RNA in situ) PMID:40603434
- asb5b: (Pharyngula:High-pec, RNA in situ); (Hatching:Long-pec, RNA in situ)
- crhr1: (Adult, RT-PCR) PMID:28539353; (Adult, RT-PCR) PMID:33503614
- mir194a: (Adult, RNA-seq) PMID:35020925
- hand2: (Larval:Protruding-mouth, RT-PCR) PMID:17367767; (Pharyngula:High-pec, RNA in situ); 6 more
- itgb1b.1: (Adult, RT-PCR) PMID:16787535
- atf4b: (Adult, RNA in situ) PMID:40603434; (Adult, RT-PCR) PMID:26227973
- oxtrb: (Adult, RT-PCR) PMID:21104292
- nap1l1: (Larval:Protruding-mouth, RNA in situ) PMID:31669493; (Hatching:Long-pec, RNA in situ) PMID:31669493
- myl2b: (Adult, RT-PCR) PMID:29738878
- arl4aa: (Adult, RT-PCR) PMID:32220330
- tmem65: (Larval:Day 6, immunohistochemistry) PMID:26403541; (Larval:Day 5, immunohistochemistry) PMID:26403541; 2 more
- npy8br: (Adult, RT-PCR) PMID:23508731
- nfe2l2a: (Adult, RT-PCR) PMID:22174413
- myot: (Hatching:Long-pec, RNA in situ) PMID:25866181
- sb:eu783: (Larval:Day 5, RNA in situ); (Pharyngula:High-pec, RNA in situ); 1 more
- kcnq5b: (Adult, RT-PCR) PMID:24555524
- kcnj14: (Larval:Protruding-mouth, RNA in situ) PMID:34558132
- ripk1l: (Adult, RT-PCR) PMID:35981661
- panx1b: (Adult, RT-PCR) PMID:22922822
- trpv1: (Adult, RT-PCR) PMID:23943873
- gig2d: (Adult, RT-PCR) PMID:23593256
- mapda: (Adult, RT-PCR) PMID:17950365
- ppp1r7: (Larval:Day 5, RNA in situ)
- itln3: (Adult, RT-PCR) PMID:19100836
- ftr01: (Adult, RT-PCR) PMID:30989427
- kctd10: (Adult, RT-PCR) PMID:24705121
- c3a.1: (Adult, RT-PCR) PMID:24926798
- st3gal3a: (Adult, RT-PCR) PMID:30405127
- ptgs2b: (Hatching:Long-pec, RT-PCR) PMID:18272595; (Adult, RT-PCR) PMID:17112475
- mir25: (Adult, RNA-seq) PMID:35020925
- tmtops2a: (Adult, expression assay) PMID:26450929
- cxcl8a: (Adult, RT-PCR) PMID:19941893
- slc22a16: (Adult, RT-PCR) PMID:27519738
- cd40: (Adult, western) PMID:19494299
- pim2: (Adult, RT-PCR) PMID:32372324; (Adult, RNA-seq) PMID:32372324
- dre-mir-30b: (Adult, RNA-seq) PMID:35020925
- pink1: (Larval:Protruding-mouth, RNA in situ) PMID:20600915; (Adult, RT-PCR) PMID:20141529; 1 more
- slc6a8: (Adult, RT-PCR) PMID:20409172
- dre-mir-214aos: (Adult, RNA-seq) PMID:35020925
- unc45b (unc-45 myosin chaperone B): (Larval:Protruding-mouth, RNA in situ) PMID:17586488; (Hatching:Long-pec, RNA in situ) PMID:17586488
- rrad: (Hatching:Long-pec, RNA in situ); (Pharyngula:High-pec, RNA in situ)
- dre-mir-216a: (Adult, RNA-seq) PMID:35020925
- ptpn12: (Adult, RT-PCR) PMID:26250342
- opn4xa: (Adult, expression assay) PMID:26450929
- myh7bb: (Adult, expression assay) PMID:25583992
- erbb2: (Larval:Protruding-mouth, RT-PCR) PMID:27846271
- snx13: (Larval:Protruding-mouth, RNA in situ) PMID:25295779; (Adult, RT-PCR) PMID:25295779
- rdh8a: (Adult, RT-PCR) PMID:16938888
- adcyap1r1a: (Adult, RT-PCR) PMID:18757498
- trim63b: (Hatching:Long-pec, RNA in situ) PMID:28826496; (Hatching:Long-pec, RNA in situ); 3 more
- terf2ip: (Adult, RT-PCR) PMID:28437249
- slc2a8: (Adult, RT-PCR) PMID:19458281
- slc22a6l (solute carrier family 22 member 6, like): (Adult, RT-PCR) PMID:27519738
- mbnl3 (muscleblind-like splicing regulator 3): (Adult, RT-PCR) PMID:18606240
- sgpl1: (Adult, RT-PCR) PMID:23229546
- kras: (Adult, RT-PCR) PMID:18682746
- slc16a2: (Adult, RT-PCR) PMID:21952246
- mir730: (Adult, RNA-seq) PMID:35020925
- zfpl1: (Adult, RT-PCR) PMID:22210625
- neu1: (Adult, RT-PCR) PMID:30405127
- dre-mir-222: (Adult, RNA-seq) PMID:35020925
- opn1mw2: (Adult, expression assay) PMID:26450929
- slc8a4a: (Adult, RT-PCR) PMID:18971388; (Adult, RT-PCR) PMID:17915033
- nebl: (Larval:Day 4, expression assay) PMID:25583992; (Adult, expression assay) PMID:25583992
- ly86: (Adult, RT-PCR) PMID:27402697; (Adult, RT-PCR) PMID:25681741
- dre-mir-462: (Adult, RNA-seq) PMID:35020925
- bhlhe41: (Hatching:Pec-fin, RNA in situ) PMID:19578937; (Larval:Protruding-mouth, RNA in situ) PMID:19578937; 1 more
- pde9ac: (Adult, RT-PCR) PMID:32826058
- nras: (Adult, RT-PCR) PMID:18682746
- gja5b: (Adult, RT-PCR) PMID:16845369
- pygl: (Adult, RT-PCR) PMID:20138234
- hadhaa: (Adult, RT-PCR) PMID:40603434; (Pharyngula:High-pec, RNA in situ); 1 more
- gdf15: (Adult, RT-PCR) PMID:32289326
- ppp2r3a: (Larval:Protruding-mouth, RNA in situ) PMID:30481179; (Adult, RT-PCR) PMID:27845735; 3 more
- hspb8: (Pharyngula:High-pec, RNA in situ) PMID:18161059; (Pharyngula:Prim-25, RNA in situ) PMID:18161059; 2 more
- c1qc: (Adult, RT-PCR) PMID:20615881
- glrx3: (Hatching:Long-pec, RNA in situ) PMID:23615448
- hsd20b2: (Adult, RT-PCR) PMID:22061621
- fgfr4: (Adult, RNA in situ) PMID:17081981
- bmal1b (basic helix-loop-helix ARNT like 1b): (Larval:Day 5, RT-PCR) PMID:25544291
- isl1a: (Hatching:Long-pec, RNA in situ) PMID:22771034; (Adult, RT-PCR) PMID:33032360
- lrrc10 (leucine rich repeat containing 10): (Adult, RT-PCR) PMID:17601532; (Larval:Protruding-mouth, RNA in situ) PMID:30462998
- fhl1b: (Larval:Protruding-mouth, RNA in situ) PMID:29735270
- lum (lumican): (Adult, RT-PCR) PMID:20551313
- adgre5b.3: (Adult, RT-PCR) PMID:25715737
- tspan36: (Adult, RT-PCR) PMID:24734316
- ostn (osteocrin): (Larval:Day 4, RNA in situ) PMID:27993976; (Hatching:Long-pec, RNA in situ) PMID:27993976; 1 more
- slc2a13b: (Adult, RT-PCR) PMID:19458281
- lrrk2 (leucine-rich repeat kinase 2): (Hatching:Long-pec, immunohistochemistry) PMID:27265751
- dre-mir-7547os: (Adult, RNA-seq) PMID:35020925
- mylk2: (Larval:Protruding-mouth, RNA in situ) PMID:20002541; (Larval:Day 4, RNA in situ) PMID:20002541; 1 more
- obscnb: (Hatching:Long-pec, immunohistochemistry) PMID:16779859
- optn: (Adult, RT-PCR) PMID:36037528
- ehd1a (EH domain containing 1a): (Adult, RT-PCR) PMID:35149593
- mir101b: (Adult, RNA-seq) PMID:35020925
- kcnk13b: (Adult, RT-PCR) PMID:30472253
- fancl: (Larval:Protruding-mouth, RNA in situ) PMID:19101574
- il10rb: (Larval:Protruding-mouth, RNA in situ) PMID:17371995
- dre-mir-153a: (Adult, RNA-seq) PMID:35020925
- dhrs12la (dehydrogenase/reductase 12-like a): (Adult, RT-PCR) PMID:31702067
- mir2189: (Adult, RNA-seq) PMID:35020925
- dre-mir-216b: (Adult, RNA-seq) PMID:35020925
- cldnb: (Adult, RT-PCR) PMID:20553723
- mir301b: (Adult, RNA-seq) PMID:35020925
- slc26a6l1: (Larval:Days 7-13, RNA in situ) PMID:19801433
- sox11a: (Adult, RT-PCR) PMID:33061816
- slc12a10.1: (Adult, RT-PCR) PMID:19279294
- entpd5b: (Adult, RT-PCR) PMID:19922813
- actn1: (Hatching:Long-pec, RNA in situ) PMID:22253474
- prkn (parkin RBR E3 ubiquitin protein ligase): (Adult, RT-PCR) PMID:19439422
- eno3: (Pharyngula:High-pec, RNA in situ); (Hatching:Long-pec, RNA in situ)
- letm1: (Adult, RT-PCR) PMID:35697381
- cldn15la: (Adult, RT-PCR) PMID:20553723
- cfhl4: (Adult, RT-PCR) PMID:20668901
- atg9b: (Adult, RT-PCR) PMID:34071043
- cenpw: (Adult, RT-PCR) PMID:21838932
- st6galnac5b: (Adult, RT-PCR) PMID:30405127
- adra2a: (Adult, RT-PCR) PMID:16000146; (Adult, RNA in situ) PMID:16000146
- camk1db: (Adult, RT-PCR) PMID:24099663
- errfi1b: (Adult, RNA in situ) PMID:29444893
- cavin4b (caveolae associated protein 4b): (Adult, RT-PCR) PMID:27294373
- ckma (creatine kinase, M-type a): (Pharyngula:High-pec, RNA in situ); (Hatching:Long-pec, RNA in situ)
- rangrf: (Adult, RT-PCR) PMID:33032360; (Larval:Days 14-20, RT-PCR) PMID:33032360; 1 more
- acsl4a: (Adult, RT-PCR) PMID:24330521
- tjp3: (Hatching:Long-pec, RNA in situ) PMID:17632043
- rragca: (Adult, RT-PCR) PMID:34071043
- cd209: (Adult, western) PMID:19890038
- dre-mir-96 (microRNA 96): (Adult, RNA-seq) PMID:35020925
- vdac3: (Adult, RT-PCR) PMID:41768586
- foxo3b: (Adult, RT-PCR) PMID:27777301; (Larval:Protruding-mouth, RNA in situ) PMID:21915332; 2 more
- adprhl1: (Pharyngula:High-pec, RNA in situ); (Larval:Day 5, RNA in situ); 1 more
- atp2b2: (Adult, RT-PCR) PMID:17915033
- nmnat1 (nicotinamide nucleotide adenylyltransferase 1): (Adult, RT-PCR) PMID:26618989
- fgfbp1a: (Hatching:Long-pec, RNA in situ) PMID:20396962
- sgcd: (Larval:Day 4, expression assay) PMID:25583992; (Hatching:Long-pec, RNA in situ) PMID:19800866; 1 more
- lims1: (Larval:Protruding-mouth, immunohistochemistry) PMID:21670146; (Adult, immunohistochemistry) PMID:21670146
- parapinopsina: (Adult, expression assay) PMID:26450929
- hebp2: (Hatching:Pec-fin, RNA in situ) PMID:21440679
- atp5pb: (Adult, RT-PCR) PMID:23283723; (Larval:Protruding-mouth, RT-PCR) PMID:23283723
- mir200a: (Adult, RNA-seq) PMID:35020925
- mcamb: (Larval:Protruding-mouth, RNA in situ) PMID:15580611
- ahsa1b: (Adult, RT-PCR) PMID:35830921
- anxa11b: (Hatching:Long-pec, RNA in situ); (Pharyngula:High-pec, RNA in situ)
- cd59a: (Larval:Protruding-mouth, RNA in situ) PMID:35748863
- slc26a6.1: (Adult, RT-PCR) PMID:19641131
- wsb1: (Adult, RT-PCR) PMID:18535746
- ncor2: (Adult, RT-PCR) PMID:26289800
- tm9sf2: (Adult, RT-PCR) PMID:20820770
- ism1: (Adult, RT-PCR) PMID:34302859
- cxcl11.8: (Adult, RT-PCR) PMID:18778789
- grk4: (Adult, RT-PCR) PMID:36810260
- ugt5a5: (Adult, RT-PCR) PMID:24728488
- tbx1: (Hatching:Long-pec, RNA in situ) PMID:23533583; (Hatching:Long-pec, RNA in situ) PMID:16323078
- sel1l: (Adult, RT-PCR) PMID:29215726
- trim3a: (Adult, RT-PCR) PMID:22300786
- dnmt3ab: (Adult, RT-PCR) PMID:22450363
- nrg2a: (Larval:Protruding-mouth, RT-PCR) PMID:27846271
- itpr3 (inositol 1,4,5-trisphosphate receptor, type 3): (Pharyngula:Prim-15, RNA in situ) PMID:19320994; (Larval:Protruding-mouth, RNA in situ) PMID:19320994; 5 more
- cmlc1: (Larval:Protruding-mouth, RNA in situ) PMID:17603482; (Hatching:Long-pec, RNA in situ) PMID:18343897
- pku300: (Hatching:Long-pec, RNA in situ) PMID:23418350
- col6a4a: (Adult, RT-PCR) PMID:31882701
- enpp2l: (Adult, RT-PCR) PMID:30629186
- scn12aa: (Adult, RT-PCR) PMID:16830092; (Larval:Protruding-mouth, RT-PCR) PMID:16615064; 1 more
- ddx24: (Hatching:Pec-fin, RNA in situ) PMID:40339127
- fabp1b.2: (Adult, RT-PCR) PMID:19953126; (Adult, RT-PCR) PMID:26658423
- ninl: (Larval:Day 6, RNA in situ) PMID:26485645
- acox1: (Adult, RT-PCR) PMID:17090698
- s100t: (Adult, RT-PCR) PMID:18275604
- smyhc1: (Hatching:Long-pec, RNA in situ); (Larval:Protruding-mouth, RNA in situ); 2 more
- oprl1: (Adult, RT-PCR) PMID:21247980
- cyp1c2: (Adult, RT-PCR) PMID:17445853
- appa (amyloid beta precursor protein a): (Adult, RT-PCR) PMID:22275008
- rbms3: (Hatching:Long-pec, RNA in situ) PMID:23091072
- asgr1a: (Adult, RT-PCR) PMID:31689552
- boka: (Adult, RT-PCR) PMID:16888646
- chl1a: (Hatching:Long-pec, RNA in situ) PMID:32902807
- mycbp: (Adult, RT-PCR) PMID:38057295
- mir1306: (Adult, RNA-seq) PMID:35020925
- kcnk1b: (Larval:Protruding-mouth, RNA in situ) PMID:27103460
- tmtopsb: (Adult, expression assay) PMID:26450929
- neu3.2: (Adult, RT-PCR) PMID:30405127
- slc2a11b: (Adult, RT-PCR) PMID:19458281
- fabp10b: (Adult, RT-PCR) PMID:24299108; (Adult, RT-PCR) PMID:19843178
- adgrd1 (adhesion G protein-coupled receptor D1): (Adult, RT-PCR) PMID:25715737
- dnd1: (Adult, RT-PCR) PMID:24307300
- cyld: (Adult, RT-PCR) PMID:33982884
- apol1: (Adult, immunohistochemistry) PMID:27138898; (Adult, RT-PCR) PMID:27138898
- ucp1 (uncoupling protein 1): (Adult, RT-PCR) PMID:21464954
- wtip: (Hatching:Long-pec, RNA in situ) PMID:23213452
- tgds: (Adult, RT-PCR) PMID:41159851
- myl7: (Pharyngula:High-pec, RNA in situ) PMID:19607825; (Pharyngula:High-pec, RNA in situ) PMID:21628557; 126 more
- tlr7 (toll-like receptor 7): (Adult, RT-PCR) PMID:14687933
- vipr2: (Adult, RT-PCR) PMID:18757498
- adamts10 (ADAM metallopeptidase with thrombospondin type 1 motif, 10): (Adult, RT-PCR) PMID:25879701
- cntn1b: (Adult, RT-PCR) PMID:15691716
- hkdc1: (Adult, RT-PCR) PMID:19087890
- flt1: (Adult, RT-PCR) PMID:15998812; (Adult, RNA-seq) PMID:34523214
- cdc26 (cell division cycle 26 homolog): (Larval:Protruding-mouth, RNA in situ) PMID:17141209
- akr1a1a: (Adult, RT-PCR) PMID:34278746
- c1ql4l: (Adult, RT-PCR) PMID:18514183
- mcl1a: (Adult, RT-PCR) PMID:16888646
- brinp3b: (Adult, RT-PCR) PMID:25981450
- b3glctb: (Larval:Day 4, RNA in situ) PMID:28926587; (Hatching:Long-pec, RNA in situ) PMID:28926587; 1 more
- sgo1: (Larval:Protruding-mouth, RNA in situ) PMID:25282101
- vcana: (Larval:Protruding-mouth, RNA in situ) PMID:15790397; (Hatching:Long-pec, RNA in situ) PMID:16314583; 2 more

Structure: heart
Blood pumping organ composed of four components: sinus venosus, atrium, cardiac ventricle and bulbus arteriosus.
Identifier: ZFA:0000114
Parent terms: is a anatomical entity; is a cavitated compound organ; part of cardiovascular system; part of pericardial region
Child terms with annotated genes: cardiac ventricle (249); sinus venosus (13); bulbus arteriosus (54); atrium (176); atrioventricular canal (68); myocardium (82); endocardium (57); epicardium (17); cardiac conduction system (14); heart valve (15); sinoatrial ring (3)
